acetylsalicylic
Homo sapiens, Harmonizome dataset GeneRIF Biological Term Annotations

Set type: biological term
Association: gene-biological term associations from literature-supported statements describing functions of genes
Measurement: association by literature curation

Genes (10):
- ABCC4 (ATP binding cassette subfamily C member 4 (PEL blood group))
- BCL2 (BCL2 apoptosis regulator)
- COQ10A (coenzyme Q10A)
- MAPT (microtubule associated protein tau)
- MMP2 (matrix metallopeptidase 2)
- PF4 (platelet factor 4)
- PON1 (paraoxonase 1)
- PTGS1 (prostaglandin-endoperoxide synthase 1)
- RGS7 (regulator of G protein signaling 7)
- TNFSF10 (TNF superfamily member 10)
